Gene list: mbd1
Organism: Homo sapiens
Source: Harmonizome dataset GeneRIF Biological Term Annotations
Set type: biological term
Association: gene-biological term associations from literature-supported statements describing functions of genes
Measurement: association by literature curation
methyl-CpG binding domain protein 1. The protein encoded by this gene is a member of a family of nuclear proteins related by the presence of a methyl-CpG binding domain (MBD). These proteins are capable of binding specifically to methylated DNA, and some members can also repress transcription from methylated gene promoters. This protein contains multiple domains: MBD at the N-terminus that functions both in binding to methylated DNA and in protein interactions; several CXXC-type zinc finger domains that mediate binding to non-methylated CpG dinucleotides; transcriptional repression domain (TRD) at the C-terminus that is involved in transcription repression and in protein interactions. Numerous alternatively spliced transcript variants encoding different isoforms have been noted for this gene.[provided by RefSeq, Feb 2011] (NCBI Entrez Gene Database, 4152)

Genes (9):
ATF7IP, SETDB1, CCL2, MECP2, ABCB1, SUV39H1, CBX5, MBD1, MBD2
